PMC9399837-DataSheet 1.docx-1-AKT1 AKT1
Homo sapiens, Enrichr library Rummagene kinases

Study: PMC9399837
Set type: gene sets mined from supplementary tables of open-access papers
Resource: https://rummagene.com/

Genes (10):
- BRAF (B-Raf proto-oncogene, serine/threonine kinase)
- DDIT3 (DNA damage inducible transcript 3)
- DMAP1 (DNA methyltransferase 1 associated protein 1)
- ETV4 (ETS variant transcription factor 4)
- FOXO1 (forkhead box O1)
- NCOA1 (nuclear receptor coactivator 1)
- NUMBL (NUMB like endocytic adaptor protein)
- PLAG1 (PLAG1 zinc finger)
- ROS1 (ROS proto-oncogene 1, receptor tyrosine kinase)
- TFG (trafficking from ER to golgi regulator)
